# pharyngeal arch 3-7 skeleton (part 2 of 2)

Organism: Danio rerio
Source: Alliance of Genome Resources curated wild-type expression
Aspect: zebrafish anatomy

Skeletal and cartilaginous elements of the gill arches; the last five of the set of seven pharyngeal arches; the numbering system can be confusing; generally branchial arch #1 is the first gill arch, or the third pharyngeal arch, but some authors do not follow this convention.

Genes expressed here, continued:
- mthfd1b: (Pharyngula:Prim-15, RNA in situ); (Hatching:Long-pec, RNA in situ); 2 more
- mtor: (Hatching:Long-pec, RNA in situ) PMID:17222402; (Pharyngula:Prim-15, RNA in situ) PMID:17222402
- mtr: (Pharyngula:Prim-25, RNA in situ); (Hatching:Long-pec, RNA in situ); 5 more
- mybbp1a: (Pharyngula:High-pec, RNA in situ); (Pharyngula:Prim-25, RNA in situ); 5 more
- mycn: (Pharyngula:Prim-5, RNA in situ) PMID:15661639; (Hatching:Long-pec, RNA in situ) PMID:15661639
- myo1eb: (Pharyngula:Prim-5, RNA in situ); (Hatching:Long-pec, RNA in situ); 5 more
- nansa: (Pharyngula:Prim-5, RNA in situ); (Segmentation:20-25 somites, RNA in situ); 1 more
- nap1l1: (Segmentation:20-25 somites, RNA in situ); (Pharyngula:High-pec, RNA in situ); 5 more
- nap1l4a: (Segmentation:26+ somites, RNA in situ); (Hatching:Long-pec, RNA in situ); 5 more
- nat10: (Pharyngula:High-pec, RNA in situ); (Pharyngula:Prim-5, RNA in situ); 5 more
- nav3: (Segmentation:26+ somites, RNA in situ); (Segmentation:20-25 somites, RNA in situ); 1 more
- ncapd2: (Hatching:Long-pec, RNA in situ); (Pharyngula:High-pec, RNA in situ); 2 more
- ncapg: (Hatching:Long-pec, RNA in situ); (Pharyngula:High-pec, RNA in situ)
- ncs1a: (Pharyngula:Prim-15, RNA in situ); (Hatching:Long-pec, RNA in situ) PMID:15898063; 1 more
- ndufs7: (Pharyngula:Prim-25, RNA in situ); (Pharyngula:Prim-15, RNA in situ)
- neo1a: (Pharyngula:High-pec, RNA in situ); (Pharyngula:Prim-25, RNA in situ); 6 more
- neurod4: (Hatching:Long-pec, RNA in situ); (Pharyngula:Prim-15, RNA in situ); 5 more
- nhp2: (Pharyngula:High-pec, RNA in situ); (Hatching:Long-pec, RNA in situ); 5 more
- nid1b (nidogen 1b): (Pharyngula:Prim-5, RNA in situ)
- nid2a: (Pharyngula:Prim-15, RNA in situ); (Segmentation:26+ somites, RNA in situ); 5 more
- nkx2-3: (Hatching:Pec-fin, RNA in situ) PMID:18489000
- nmd3: (Hatching:Long-pec, RNA in situ); (Pharyngula:High-pec, RNA in situ)
- noc3l: (Segmentation:26+ somites, RNA in situ); (Pharyngula:Prim-5, RNA in situ); 3 more
- noc4l (nucleolar complex associated 4 homolog): (Pharyngula:Prim-5, RNA in situ); (Segmentation:26+ somites, RNA in situ); 1 more
- nop14: (Pharyngula:Prim-25, RNA in situ); (Segmentation:26+ somites, RNA in situ); 5 more
- nop2: (Segmentation:20-25 somites, RNA in situ); (Pharyngula:Prim-15, RNA in situ); 5 more
- notch1a: (Larval:Protruding-mouth, RNA in situ) PMID:15509774
- notch1b: (Larval:Protruding-mouth, RNA in situ) PMID:15509774
- notch2: (Segmentation:26+ somites, RNA in situ); (Pharyngula:Prim-5, RNA in situ); 6 more
- notch3: (Larval:Protruding-mouth, RNA in situ) PMID:15509774
- npm1a: (Pharyngula:Prim-25, RNA in situ); (Pharyngula:Prim-5, RNA in situ); 5 more
- npm3: (Segmentation:20-25 somites, RNA in situ); (Pharyngula:Prim-5, RNA in situ); 3 more
- nrp2b: (Pharyngula:High-pec, RNA in situ); (Hatching:Long-pec, RNA in situ); 5 more
- nucks1a: (Pharyngula:Prim-25, RNA in situ); (Hatching:Long-pec, RNA in situ)
- nup88: (Pharyngula:Prim-25, RNA in situ)
- nusap1: (Pharyngula:High-pec, RNA in situ); (Hatching:Long-pec, RNA in situ)
- nutf2l: (Hatching:Long-pec, RNA in situ); (Pharyngula:High-pec, RNA in situ)
- oc90: (Pharyngula:Prim-5, RNA in situ) PMID:18000829
- ogna: (Pharyngula:High-pec, RNA in situ); (Hatching:Long-pec, RNA in situ)
- ostc: (Pharyngula:High-pec, RNA in situ); (Pharyngula:Prim-15, RNA in situ); 2 more
- otx1: (Segmentation:20-25 somites, RNA in situ); (Pharyngula:Prim-25, RNA in situ); 5 more
- pa2g4a: (Segmentation:20-25 somites, RNA in situ); (Pharyngula:Prim-25, RNA in situ); 5 more
- pabpc1a: (Larval:Day 5, RNA in situ); (Larval:Protruding-mouth, RNA in situ); 3 more
- padi2: (Pharyngula:Prim-15, RNA in situ); (Pharyngula:Prim-25, RNA in situ); 1 more
- pak1: (Pharyngula:Prim-15, RNA in situ); (Hatching:Long-pec, RNA in situ); 2 more
- pald1a: (Segmentation:26+ somites, RNA in situ); (Segmentation:20-25 somites, RNA in situ); 3 more
- pard6gb: (Segmentation:20-25 somites, RNA in situ); (Pharyngula:Prim-5, RNA in situ); 1 more
- parp2: (Pharyngula:High-pec, RNA in situ); (Hatching:Long-pec, RNA in situ)
- pax2a: (Pharyngula:Prim-15, RNA in situ); (Pharyngula:Prim-25, RNA in situ)
- pax9: (Hatching:Long-pec, RNA in situ) PMID:16396911; (Hatching:Long-pec, RNA in situ) PMID:15355794
- pbdc1: (Pharyngula:Prim-15, RNA in situ); (Hatching:Long-pec, RNA in situ); 2 more
- pck1: (Pharyngula:Prim-15, RNA in situ); (Pharyngula:Prim-25, RNA in situ)
- pcnt: (Pharyngula:Prim-5, RNA in situ); (Segmentation:20-25 somites, RNA in situ); 3 more
- pdcd11: (Pharyngula:Prim-5, RNA in situ); (Segmentation:26+ somites, RNA in situ); 3 more
- pdcd4a: (Pharyngula:Prim-15, RNA in situ); (Pharyngula:Prim-25, RNA in situ)
- pdcd6: (Pharyngula:High-pec, RNA in situ); (Hatching:Long-pec, RNA in situ)
- pdia3: (Pharyngula:High-pec, RNA in situ); (Hatching:Long-pec, RNA in situ)
- pdia5: (Hatching:Long-pec, RNA in situ); (Pharyngula:High-pec, RNA in situ)
- pdlim1: (Larval:Day 4, RNA in situ) PMID:17045553; (Pharyngula:Prim-15, RNA in situ) PMID:17045553
- pdlim2: (Pharyngula:Prim-5, RNA in situ) PMID:17045553; (Hatching:Long-pec, RNA in situ) PMID:17045553; 1 more
- pdlim3a: (Hatching:Long-pec, RNA in situ) PMID:17045553
- pdlim4: (Hatching:Long-pec, RNA in situ) PMID:17045553
- pdlim5a (PDZ and LIM domain 5a): (Hatching:Long-pec, RNA in situ) PMID:17937393
- pdlim5b: (Pharyngula:Prim-25, RNA in situ); (Pharyngula:High-pec, RNA in situ); 5 more
- pdlim7: (Pharyngula:Prim-15, RNA in situ) PMID:17937393; (Hatching:Long-pec, RNA in situ) PMID:17937393; 1 more
- pes1: (Hatching:Long-pec, RNA in situ); (Pharyngula:Prim-25, RNA in situ); 5 more
- pfn1 (profilin 1): (Pharyngula:High-pec, RNA in situ); (Segmentation:26+ somites, RNA in situ); 5 more
- pgam2: (Hatching:Long-pec, RNA in situ); (Pharyngula:High-pec, RNA in situ)
- phb2b: (Pharyngula:Prim-15, RNA in situ); (Pharyngula:Prim-25, RNA in situ)
- phox2bb: (Pharyngula:Prim-5, RNA in situ) PMID:18071029; (Hatching:Long-pec, RNA in situ) PMID:18071029
- pif1: (Pharyngula:Prim-15, RNA in situ); (Pharyngula:Prim-25, RNA in situ)
- pik3c2a: (Pharyngula:Prim-15, RNA in situ); (Pharyngula:Prim-25, RNA in situ); 2 more
- pik3c2b: (Pharyngula:High-pec, RNA in situ); (Hatching:Long-pec, RNA in situ)
- pinx1: (Segmentation:20-25 somites, RNA in situ); (Pharyngula:High-pec, RNA in situ); 5 more
- pitx1: (Segmentation:14-19 somites, RNA in situ) PMID:18486365; (Pharyngula:Prim-5, RNA in situ) PMID:18486365; 7 more
- pitx3: (Segmentation:10-13 somites, RNA in situ) PMID:15728669; (Larval:Day 4, RNA in situ) PMID:15804565; 10 more
- plaa: (Pharyngula:Prim-15, RNA in situ); (Pharyngula:Prim-25, RNA in situ)
- plekhh1: (Hatching:Long-pec, RNA in situ); (Pharyngula:Prim-25, RNA in situ); 2 more
- plk1: (Hatching:Long-pec, RNA in situ); (Pharyngula:High-pec, RNA in situ)
- plod3: (Pharyngula:High-pec, RNA in situ); (Hatching:Long-pec, RNA in situ)
- plscr3b: (Hatching:Long-pec, RNA in situ); (Larval:Day 5, RNA in situ)
- pmm2: (Pharyngula:High-pec, RNA in situ); (Hatching:Long-pec, RNA in situ)
- pola1: (Hatching:Long-pec, RNA in situ); (Pharyngula:Prim-25, RNA in situ); 2 more
- pole2: (Pharyngula:Prim-15, RNA in situ); (Pharyngula:Prim-25, RNA in situ); 2 more
- pole3: (Pharyngula:Prim-25, RNA in situ); (Pharyngula:Prim-15, RNA in situ)
- polr1a: (Segmentation:20-25 somites, RNA in situ); (Pharyngula:Prim-5, RNA in situ); 3 more
- polr3gla: (Segmentation:26+ somites, RNA in situ); (Pharyngula:Prim-5, RNA in situ); 1 more
- postna: (Hatching:Long-pec, RNA in situ); (Pharyngula:Prim-25, RNA in situ); 2 more
- ppan: (Segmentation:20-25 somites, RNA in situ); (Segmentation:26+ somites, RNA in situ); 3 more
- ppat: (Pharyngula:Prim-25, RNA in situ); (Pharyngula:High-pec, RNA in situ); 5 more
- ppib: (Pharyngula:High-pec, RNA in situ); (Hatching:Long-pec, RNA in situ); 2 more
- ppm1g: (Pharyngula:Prim-15, RNA in situ); (Pharyngula:Prim-25, RNA in situ)
- ppp1caa: (Hatching:Long-pec, RNA in situ); (Pharyngula:Prim-25, RNA in situ)
- pprc1: (Pharyngula:High-pec, RNA in situ); (Hatching:Long-pec, RNA in situ)
- prdm1a: (Segmentation:20-25 somites, RNA in situ) PMID:15623803; (Segmentation:20-25 somites, RNA in situ); 9 more
- prdx2: (Pharyngula:High-pec, RNA in situ); (Pharyngula:Prim-25, RNA in situ); 2 more
- prdx3 (peroxiredoxin 3): (Pharyngula:High-pec, RNA in situ); (Hatching:Long-pec, RNA in situ)
- prdx4: (Pharyngula:Prim-15, RNA in situ); (Pharyngula:Prim-25, RNA in situ)
- prickle2b: (Pharyngula:Prim-5, RNA in situ); (Segmentation:20-25 somites, RNA in situ); 5 more
- prim1: (Hatching:Long-pec, RNA in situ); (Pharyngula:Prim-15, RNA in situ); 2 more
- prkaa1: (Pharyngula:Prim-15, RNA in situ); (Pharyngula:Prim-25, RNA in situ)
- prkcba: (Pharyngula:Prim-25, RNA in situ); (Pharyngula:Prim-15, RNA in situ); 5 more
- prnpa (prion protein a (Kanno blood group)): (Larval:Protruding-mouth, RNA in situ) PMID:15654888
- prrx1a: (Pharyngula:Prim-25, RNA in situ); (Pharyngula:High-pec, RNA in situ); 5 more
- ptbp1b: (Hatching:Long-pec, RNA in situ); (Segmentation:20-25 somites, RNA in situ); 5 more
- ptgr1.1: (Pharyngula:High-pec, RNA in situ); (Hatching:Long-pec, RNA in situ); 2 more
- ptmaa: (Hatching:Long-pec, RNA in situ); (Pharyngula:High-pec, RNA in situ)
- ptpn12: (Pharyngula:Prim-25, RNA in situ); (Hatching:Long-pec, RNA in situ); 5 more
- ptpn2b: (Pharyngula:High-pec, RNA in situ); (Segmentation:20-25 somites, RNA in situ); 5 more
- ptprk: (Segmentation:26+ somites, RNA in situ); (Pharyngula:Prim-15, RNA in situ); 3 more
- ptprn2l: (Hatching:Long-pec, RNA in situ); (Pharyngula:Prim-15, RNA in situ); 5 more
- pum3: (Pharyngula:High-pec, RNA in situ); (Pharyngula:Prim-15, RNA in situ); 2 more
- pwp2h: (Pharyngula:Prim-25, RNA in situ); (Segmentation:20-25 somites, RNA in situ); 5 more
- qkia: (Pharyngula:Prim-15, RNA in situ); (Segmentation:20-25 somites, RNA in situ); 5 more
- quob: (Segmentation:26+ somites, RNA in situ); (Hatching:Long-pec, RNA in situ); 5 more
- rab28: (Hatching:Long-pec, RNA in situ); (Pharyngula:High-pec, RNA in situ)
- ran (RAN, member RAS oncogene family): (Pharyngula:Prim-25, RNA in situ)
- rars1: (Hatching:Long-pec, RNA in situ); (Pharyngula:High-pec, RNA in situ); 2 more
- rasgef1ba: (Pharyngula:High-pec, RNA in situ); (Hatching:Long-pec, RNA in situ)
- rassf1: (Pharyngula:High-pec, RNA in situ); (Pharyngula:Prim-15, RNA in situ); 2 more
- rbm19: (Hatching:Long-pec, RNA in situ) PMID:12874115; (Hatching:Pec-fin, RNA in situ) PMID:12874115
- rbmx: (Larval:Protruding-mouth, RNA in situ) PMID:15895365; (Hatching:Long-pec, RNA in situ) PMID:15895365; 1 more
- rbp5: (Segmentation:20-25 somites, RNA in situ); (Pharyngula:High-pec, RNA in situ); 5 more
- rcc1: (Hatching:Long-pec, RNA in situ); (Pharyngula:Prim-15, RNA in situ); 2 more
- reep5: (Pharyngula:Prim-15, RNA in situ); (Pharyngula:Prim-25, RNA in situ)
- rfc2: (Pharyngula:High-pec, RNA in situ); (Hatching:Long-pec, RNA in situ)
- rfc3 (replication factor C (activator 1) 3): (Pharyngula:Prim-15, RNA in situ); (Segmentation:20-25 somites, RNA in situ); 5 more
- rgmd: (Hatching:Long-pec, RNA in situ); (Pharyngula:Prim-5, RNA in situ); 5 more
- rhbg: (Larval:Day 5, RNA in situ)
- rnaseh2b: (Pharyngula:Prim-15, RNA in situ); (Hatching:Long-pec, RNA in situ); 2 more
- rnd3a (Rho family GTPase 3a): (Pharyngula:Prim-15, RNA in situ); (Pharyngula:Prim-25, RNA in situ)
- robo3: (Hatching:Long-pec, RNA in situ); (Pharyngula:High-pec, RNA in situ)
- rock2b: (Pharyngula:High-pec, RNA in situ); (Hatching:Long-pec, RNA in situ)
- rpa3: (Pharyngula:High-pec, RNA in situ); (Segmentation:20-25 somites, RNA in situ); 5 more
- rpl7l1 (ribosomal protein L7-like 1): (Segmentation:20-25 somites, RNA in situ); (Pharyngula:Prim-5, RNA in situ); 5 more
- rplp0: (Pharyngula:Prim-25, RNA in situ)
- rps17: (Segmentation:26+ somites, RNA in situ); (Hatching:Long-pec, RNA in situ); 5 more
- rps2: (Hatching:Long-pec, RNA in situ); (Larval:Protruding-mouth, RNA in situ); 1 more
- rps6ka3a (ribosomal protein S6 kinase A3a): (Hatching:Long-pec, RNA in situ); (Pharyngula:High-pec, RNA in situ); 1 more
- rrbp1a: (Hatching:Long-pec, RNA in situ); (Pharyngula:High-pec, RNA in situ)
- rrbp1b (ribosome binding protein 1b): (Hatching:Long-pec, RNA in situ); (Pharyngula:High-pec, RNA in situ); 2 more
- rrm1: (Pharyngula:Prim-25, RNA in situ); (Hatching:Long-pec, RNA in situ); 2 more
- rrm2: (Pharyngula:Prim-15, RNA in situ); (Pharyngula:Prim-25, RNA in situ); 3 more
- rrp1: (Pharyngula:Prim-15, RNA in situ); (Pharyngula:Prim-25, RNA in situ)
- rrp12: (Segmentation:20-25 somites, RNA in situ); (Pharyngula:Prim-5, RNA in situ); 5 more
- rrp36: (Hatching:Long-pec, RNA in situ); (Pharyngula:High-pec, RNA in situ); 5 more
- rrs1: (Pharyngula:High-pec, RNA in situ); (Segmentation:26+ somites, RNA in situ); 5 more
- rspo3: (Hatching:Long-pec, RNA in situ); (Pharyngula:High-pec, RNA in situ)
- rtca: (Segmentation:26+ somites, RNA in situ); (Segmentation:20-25 somites, RNA in situ); 1 more
- runx2b: (Hatching:Long-pec, RNA in situ) PMID:15689370
- rxrga: (Pharyngula:Prim-5, RNA in situ); (Pharyngula:Prim-15, RNA in situ); 3 more
- s100a10b: (Larval:Day 5, RNA in situ) PMID:18275604
- sall1a: (Pharyngula:High-pec, RNA in situ); (Hatching:Long-pec, RNA in situ)
- sall2: (Pharyngula:Prim-25, RNA in situ); (Pharyngula:Prim-15, RNA in situ); 2 more
- sall4: (Pharyngula:Prim-25, RNA in situ); (Pharyngula:Prim-5, RNA in situ); 5 more
- sb:cb100: (Segmentation:20-25 somites, RNA in situ); (Pharyngula:Prim-15, RNA in situ); 3 more
- sb:cb166: (Pharyngula:High-pec, RNA in situ); (Hatching:Long-pec, RNA in situ); 3 more
- sb:cb176: (Pharyngula:High-pec, RNA in situ); (Segmentation:26+ somites, RNA in situ); 5 more
- sb:cb215: (Segmentation:26+ somites, RNA in situ); (Pharyngula:Prim-25, RNA in situ); 3 more
- sb:cb234 (sb:cb234): (Pharyngula:High-pec, RNA in situ); (Hatching:Long-pec, RNA in situ)
- sb:cb247: (Hatching:Long-pec, RNA in situ); (Pharyngula:High-pec, RNA in situ); 5 more
- sb:cb306 (sb:cb306): (Pharyngula:Prim-5, RNA in situ); (Segmentation:20-25 somites, RNA in situ); 5 more
- sb:cb307: (Hatching:Long-pec, RNA in situ); (Pharyngula:High-pec, RNA in situ)
- sb:cb429: (Hatching:Long-pec, RNA in situ); (Pharyngula:High-pec, RNA in situ); 5 more
- sb:cb560: (Pharyngula:Prim-15, RNA in situ); (Pharyngula:Prim-25, RNA in situ)
- sb:cb571: (Segmentation:20-25 somites, RNA in situ); (Pharyngula:Prim-5, RNA in situ); 1 more
- sb:cb597: (Pharyngula:Prim-15, RNA in situ); (Segmentation:26+ somites, RNA in situ); 3 more
- sb:cb631: (Segmentation:20-25 somites, RNA in situ); (Segmentation:26+ somites, RNA in situ); 1 more
- sb:cb878: (Hatching:Long-pec, RNA in situ); (Pharyngula:Prim-5, RNA in situ); 3 more
- scpep1: (Pharyngula:High-pec, RNA in situ); (Hatching:Long-pec, RNA in situ)
- sdc2: (Pharyngula:Prim-25, RNA in situ); (Pharyngula:Prim-15, RNA in situ)
- sec61a1b: (Pharyngula:High-pec, RNA in situ); (Hatching:Long-pec, RNA in situ)
- selenoh (selenoprotein H): (Pharyngula:Prim-25, RNA in situ); (Pharyngula:High-pec, RNA in situ); 2 more
- selenon: (Pharyngula:Prim-15, RNA in situ); (Pharyngula:High-pec, RNA in situ); 2 more
- sema3d: (Larval:Protruding-mouth, RNA in situ); (Hatching:Long-pec, RNA in situ); 4 more
- sema3h: (Hatching:Pec-fin, RNA in situ) PMID:15939377; (Hatching:Long-pec, RNA in situ) PMID:15939377; 1 more
- sephs3 (selenophosphate synthetase 3): (Pharyngula:Prim-15, RNA in situ); (Pharyngula:Prim-25, RNA in situ)
- septin9a: (Pharyngula:Prim-5, RNA in situ); (Segmentation:20-25 somites, RNA in situ); 3 more
- serp1: (Hatching:Long-pec, RNA in situ); (Pharyngula:Prim-25, RNA in situ); 2 more
- serpine2: (Pharyngula:Prim-15, RNA in situ); (Hatching:Long-pec, RNA in situ); 2 more
- serpinh1b: (Hatching:Long-pec, RNA in situ); (Pharyngula:Prim-25, RNA in situ); 5 more
- setb: (Pharyngula:Prim-25, RNA in situ); (Hatching:Long-pec, RNA in situ)
- setd6: (Segmentation:20-25 somites, RNA in situ); (Pharyngula:Prim-5, RNA in situ); 5 more
- sh3gl1b: (Hatching:Long-pec, RNA in situ); (Pharyngula:High-pec, RNA in situ)
- shmt1: (Pharyngula:Prim-15, RNA in situ); (Pharyngula:Prim-25, RNA in situ)
- si:ch211-170d8.2: (Hatching:Long-pec, RNA in situ); (Pharyngula:High-pec, RNA in situ)
- si:ch211-197h24.9: (Pharyngula:High-pec, RNA in situ); (Pharyngula:Prim-15, RNA in situ); 2 more
- si:ch211-204c21.1: (Pharyngula:Prim-25, RNA in situ); (Segmentation:26+ somites, RNA in situ); 5 more
- si:ch211-251f6.7: (Pharyngula:Prim-5, RNA in situ); (Segmentation:14-19 somites, RNA in situ); 4 more
- si:ch73-364h19.1: (Segmentation:26+ somites, RNA in situ); (Segmentation:14-19 somites, RNA in situ); 2 more
- si:dkey-222f8.3: (Segmentation:20-25 somites, RNA in situ); (Pharyngula:High-pec, RNA in situ); 5 more
- skida1: (Pharyngula:Prim-5, RNA in situ); (Segmentation:20-25 somites, RNA in situ); 1 more
- skp2: (Pharyngula:Prim-15, RNA in situ); (Pharyngula:High-pec, RNA in situ); 2 more
- slbp: (Hatching:Long-pec, RNA in situ); (Pharyngula:Prim-25, RNA in situ); 2 more
- slc16a1b: (Segmentation:20-25 somites, RNA in situ); (Pharyngula:High-pec, RNA in situ); 5 more
- slc17a9b: (Pharyngula:High-pec, RNA in situ); (Hatching:Long-pec, RNA in situ)
- slc25a33: (Hatching:Long-pec, RNA in situ); (Pharyngula:High-pec, RNA in situ)
- slc2a8: (Segmentation:20-25 somites, RNA in situ); (Pharyngula:Prim-25, RNA in situ); 5 more
- slc43a1a: (Hatching:Long-pec, RNA in situ); (Pharyngula:Prim-15, RNA in situ); 2 more
- slc4a2b: (Pharyngula:Prim-25, RNA in situ); (Pharyngula:Prim-15, RNA in situ)
- slirp: (Segmentation:26+ somites, RNA in situ); (Segmentation:20-25 somites, RNA in situ); 3 more
- slmapb: (Hatching:Long-pec, RNA in situ); (Pharyngula:High-pec, RNA in situ)
- smc2: (Hatching:Long-pec, RNA in situ); (Pharyngula:Prim-15, RNA in situ); 2 more
- smc4: (Hatching:Long-pec, RNA in situ); (Pharyngula:Prim-25, RNA in situ); 2 more
- smoc2: (Pharyngula:Prim-15, RNA in situ); (Hatching:Long-pec, RNA in situ); 2 more
- snai1a: (Pharyngula:High-pec, RNA in situ); (Segmentation:20-25 somites, RNA in situ); 7 more
- snai2: (Hatching:Long-pec, RNA in situ); (Pharyngula:Prim-15, RNA in situ); 5 more
- snu13b: (Segmentation:20-25 somites, RNA in situ); (Pharyngula:Prim-15, RNA in situ); 3 more
- snx15: (Pharyngula:High-pec, RNA in situ); (Hatching:Long-pec, RNA in situ)
- sox11a: (Segmentation:26+ somites, RNA in situ); (Pharyngula:High-pec, RNA in situ); 3 more
- sox2: (Hatching:Long-pec, RNA in situ); (Larval:Protruding-mouth, RNA in situ)
- sox4a (SRY-box transcription factor 4a): (Pharyngula:Prim-25, RNA in situ); (Segmentation:20-25 somites, RNA in situ); 5 more
- sox9a: (Pharyngula:Prim-5, RNA in situ) PMID:15689370; (Hatching:Long-pec, RNA in situ) PMID:15689370; 2 more
- sox9b: (Hatching:Pec-fin, RNA in situ) PMID:15689370; (Hatching:Long-pec, RNA in situ) PMID:15689370
- spag1a: (Pharyngula:Prim-25, RNA in situ); (Pharyngula:Prim-15, RNA in situ)
- sparc: (Hatching:Long-pec, RNA in situ); (Pharyngula:High-pec, RNA in situ)
- spon1b (spondin 1b): (Hatching:Long-pec, RNA in situ); (Pharyngula:High-pec, RNA in situ)
- spout1: (Pharyngula:High-pec, RNA in situ); (Pharyngula:Prim-25, RNA in situ); 2 more
- spry4: (Pharyngula:Prim-25, RNA in situ); (Hatching:Long-pec, RNA in situ); 5 more
- srpx: (Pharyngula:Prim-25, RNA in situ); (Pharyngula:Prim-15, RNA in situ)
- ssb: (Pharyngula:Prim-25, RNA in situ); (Hatching:Long-pec, RNA in situ); 4 more
- stat3: (Pharyngula:High-pec, RNA in situ); (Hatching:Long-pec, RNA in situ)
- stc2a (stanniocalcin 2a): (Pharyngula:Prim-5, RNA in situ); (Pharyngula:High-pec, RNA in situ); 3 more
- stmn1a: (Pharyngula:Prim-25, RNA in situ); (Pharyngula:High-pec, RNA in situ); 6 more
- stox1: (Pharyngula:Prim-25, RNA in situ); (Pharyngula:Prim-15, RNA in situ); 2 more
- strbp (spermatid perinuclear RNA binding protein): (Segmentation:14-19 somites, RNA in situ); (Segmentation:26+ somites, RNA in situ); 2 more
- sult6b1: (Pharyngula:Prim-15, RNA in situ); (Pharyngula:Prim-25, RNA in situ); 2 more
- surf4l: (Pharyngula:Prim-25, RNA in situ); (Hatching:Long-pec, RNA in situ); 2 more
- sv2: (Pharyngula:Prim-5, RNA in situ)
- tbx20: (Segmentation:26+ somites, RNA in situ); (Pharyngula:Prim-5, RNA in situ); 1 more
- tbx2b: (Hatching:Long-pec, RNA in situ); (Segmentation:26+ somites, RNA in situ); 5 more
- tcf4: (Hatching:Long-pec, RNA in situ) PMID:17478476
- tcf7l1a: (Pharyngula:High-pec, RNA in situ); (Pharyngula:Prim-15, RNA in situ); 5 more
- tead3a: (Pharyngula:Prim-25, RNA in situ); (Pharyngula:High-pec, RNA in situ); 5 more
- tenm3: (Pharyngula:Prim-15, RNA in situ); (Hatching:Long-pec, RNA in situ); 5 more
- tfap2a: (Segmentation:20-25 somites, RNA in situ); (Pharyngula:Prim-15, RNA in situ); 3 more
- tgfb3: (Segmentation:14-19 somites, RNA in situ) PMID:15739231; (Larval:Protruding-mouth, RNA in situ) PMID:15739231; 3 more
- tgfbr2b: (Pharyngula:High-pec, RNA in situ); (Hatching:Long-pec, RNA in situ)
- timcc: (Pharyngula:Prim-15, RNA in situ); (Pharyngula:Prim-25, RNA in situ)
- timm10: (Pharyngula:Prim-15, RNA in situ); (Pharyngula:Prim-25, RNA in situ); 3 more
- timm50: (Pharyngula:Prim-15, RNA in situ); (Pharyngula:High-pec, RNA in situ); 2 more
- tiparp: (Pharyngula:High-pec, RNA in situ); (Segmentation:20-25 somites, RNA in situ); 5 more
- tipin: (Hatching:Long-pec, RNA in situ); (Pharyngula:High-pec, RNA in situ)
- tjp1a: (Larval:Day 4, RNA in situ) PMID:17632043
- tjp1b (tight junction protein 1b): (Larval:Day 4, RNA in situ) PMID:17632043
- tjp2a: (Larval:Day 4, RNA in situ) PMID:17632043
- tjp2b: (Larval:Day 4, RNA in situ) PMID:17632043
- tjp3: (Larval:Day 4, RNA in situ) PMID:17632043; (Segmentation:14-19 somites, RNA in situ) PMID:17632043
- tk1: (Pharyngula:Prim-25, RNA in situ); (Pharyngula:High-pec, RNA in situ); 2 more
- tktb: (Pharyngula:Prim-25, RNA in situ)
- tln1: (Pharyngula:Prim-15, RNA in situ); (Pharyngula:Prim-25, RNA in situ); 2 more
- tma7 (translation machinery associated 7 homolog): (Pharyngula:Prim-25, RNA in situ); (Segmentation:26+ somites, RNA in situ); 3 more
- tmed9: (Pharyngula:Prim-25, RNA in situ); (Hatching:Long-pec, RNA in situ); 2 more
- tnfsf10l (TNF superfamily member 10, like): (Hatching:Long-pec, RNA in situ) PMID:16888647
- tomm20a (translocase of outer mitochondrial membrane 20): (Hatching:Long-pec, RNA in situ); (Pharyngula:High-pec, RNA in situ)
- tomm70: (Pharyngula:Prim-15, RNA in situ); (Pharyngula:Prim-25, RNA in situ)
- traf4a (tnf receptor-associated factor 4a): (Pharyngula:Prim-15, RNA in situ) PMID:15749085; (Segmentation:10-13 somites, RNA in situ) PMID:15749085; 2 more
- tram1: (Pharyngula:High-pec, RNA in situ); (Hatching:Long-pec, RNA in situ); 2 more
- trim71: (Pharyngula:Prim-25, RNA in situ); (Pharyngula:Prim-15, RNA in situ)
- trip11: (Hatching:Long-pec, RNA in situ); (Pharyngula:High-pec, RNA in situ)
- trmt2a: (Pharyngula:Prim-15, RNA in situ); (Pharyngula:Prim-5, RNA in situ); 3 more
- tufm: (Pharyngula:High-pec, RNA in situ); (Hatching:Long-pec, RNA in situ); 3 more
- twist1a: (Segmentation:20-25 somites, RNA in situ) PMID:17567594
- txnrd3: (Pharyngula:Prim-25, RNA in situ); (Pharyngula:Prim-15, RNA in situ); 5 more
- tyms: (Pharyngula:Prim-15, RNA in situ); (Pharyngula:Prim-25, RNA in situ)
- uap1: (Pharyngula:High-pec, RNA in situ); (Hatching:Long-pec, RNA in situ)
- ube2m: (Hatching:Long-pec, RNA in situ); (Larval:Protruding-mouth, RNA in situ); 1 more
- umps: (Segmentation:14-19 somites, RNA in situ); (Pharyngula:Prim-25, RNA in situ); 4 more
- utp4: (Pharyngula:Prim-15, RNA in situ); (Pharyngula:Prim-25, RNA in situ)
- vgll4l: (Segmentation:20-25 somites, RNA in situ); (Pharyngula:Prim-25, RNA in situ); 5 more
- wdr12: (Hatching:Long-pec, RNA in situ); (Pharyngula:Prim-25, RNA in situ); 2 more
- wdr3: (Pharyngula:Prim-15, RNA in situ); (Pharyngula:Prim-5, RNA in situ); 5 more
- wdr46: (Pharyngula:Prim-15, RNA in situ); (Pharyngula:Prim-25, RNA in situ); 5 more
- wdr75: (Pharyngula:High-pec, RNA in situ); (Pharyngula:Prim-25, RNA in situ); 2 more
- wls (Wnt ligand secretion mediator): (Pharyngula:High-pec, RNA in situ); (Hatching:Long-pec, RNA in situ)
- wnt2bb: (Segmentation:14-19 somites, RNA in situ) PMID:16799568; (Pharyngula:Prim-5, RNA in situ) PMID:16799568; 2 more
- wu:fb16e05 (wu:fb16e05): (Pharyngula:Prim-25, RNA in situ)
- wu:fb17b07: (Hatching:Long-pec, RNA in situ); (Pharyngula:Prim-25, RNA in situ); 1 more
- wu:fb17b11: (Pharyngula:Prim-25, RNA in situ); (Hatching:Long-pec, RNA in situ); 1 more
- wu:fb18f06 (wu:fb18f06): (Larval:Day 5, RNA in situ)
- wu:fb19a03: (Pharyngula:Prim-5, RNA in situ)
- wu:fb23h02: (Pharyngula:Prim-5, RNA in situ); (Segmentation:20-25 somites, RNA in situ); 2 more
- wu:fb39a06: (Pharyngula:Prim-25, RNA in situ); (Larval:Day 5, RNA in situ); 2 more
- wu:fb63c04: (Pharyngula:Prim-5, RNA in situ); (Pharyngula:Prim-25, RNA in situ); 1 more
- wu:fb74g02: (Hatching:Long-pec, RNA in situ); (Pharyngula:Prim-5, RNA in situ); 1 more
- wu:fb82f03: (Larval:Protruding-mouth, RNA in situ); (Hatching:Long-pec, RNA in situ)
- wu:fc18c07: (Hatching:Long-pec, RNA in situ); (Larval:Protruding-mouth, RNA in situ); 1 more
- wu:fc24e06: (Larval:Day 5, RNA in situ); (Larval:Protruding-mouth, RNA in situ)
- wu:fc51d09: (Hatching:Long-pec, RNA in situ); (Larval:Protruding-mouth, RNA in situ)
- wu:fc57f07: (Larval:Day 5, RNA in situ)
- wu:fq19e02: (Larval:Protruding-mouth, RNA in situ); (Larval:Day 5, RNA in situ); 2 more
- wu:fq39c09: (Hatching:Long-pec, RNA in situ)
- xpo4: (Pharyngula:Prim-25, RNA in situ); (Pharyngula:Prim-15, RNA in situ)
- xrcc6: (Hatching:Long-pec, RNA in situ); (Pharyngula:Prim-15, RNA in situ); 3 more
- yap1 (Yes1 associated transcriptional regulator): (Pharyngula:High-pec, RNA in situ); (Hatching:Long-pec, RNA in situ); 2 more
- yars1: (Pharyngula:Prim-25, RNA in situ); (Segmentation:26+ somites, RNA in situ); 3 more
- zbtb16a: (Hatching:Long-pec, RNA in situ); (Pharyngula:High-pec, RNA in situ)
- zdhhc8b: (Pharyngula:Prim-25, RNA in situ); (Pharyngula:Prim-15, RNA in situ)
- zfp36l1a: (Segmentation:26+ somites, RNA in situ); (Hatching:Long-pec, RNA in situ); 5 more
- zgc:63569: (Hatching:Long-pec, RNA in situ); (Pharyngula:High-pec, RNA in situ)
- zgc:66433: (Hatching:Long-pec, RNA in situ); (Pharyngula:High-pec, RNA in situ)
- zgc:66479: (Pharyngula:Prim-25, RNA in situ); (Pharyngula:Prim-5, RNA in situ); 4 more
- zhx3a: (Pharyngula:Prim-25, RNA in situ); (Hatching:Long-pec, RNA in situ); 2 more
- znf503: (Pharyngula:Prim-5, RNA in situ); (Segmentation:26+ somites, RNA in situ); 5 more
- znf703: (Pharyngula:Prim-5, RNA in situ); (Segmentation:26+ somites, RNA in situ); 5 more

Further genes annotated to more specific terms (82):
- eif3ea (eukaryotic translation initiation factor 3, subunit E, a)
- sgms2b (sphingomyelin synthase 2b)
- neurod1 (neuronal differentiation 1)
- tas1r1 (taste receptor, type 1, member 1)
- gnav1 (guanine nucleotide binding protein (G protein) alpha v1)
- ucmaa (upper zone of growth plate and cartilage matrix associated a)
- loxl3b (lysyl oxidase like 3b)
- adarb1a (adenosine deaminase RNA specific B1a)
- tas1r2.2 (taste receptor, type 1, member 2, tandem duplicate 2)
- scpp1 (secretory calcium-binding phosphoprotein 1)
- pkd1l2b (polycystic kidney disease 1 like 2b)
- scpp5 (secretory calcium-binding phosphoprotein 5)
- polr1c (RNA polymerase I and III subunit C)
- rspo2 (R-spondin 2)
- pkd1l2a (polycystic kidney disease 1 like 2a)
- vps4b (vacuolar protein sorting 4 homolog B)
- dym (dymeclin)
- gja1b (gap junction protein alpha 1b)
- enam (enamelin)
- fstb (follistatin b)
- brpf1 (bromodomain and PHD finger containing, 1)
- trpm5 (transient receptor potential cation channel, subfamily M, member 5)
- pitx2 (paired-like homeodomain 2)
- col22a1 (collagen, type XXII, alpha 1)
- fgfrl1b (fibroblast growth factor receptor like 1b)
- myl2a (myosin, light chain 2a, regulatory, cardiac, slow)
- sp7 (Sp7 transcription factor)
- hdac4 (histone deacetylase 4)
- col2a1a (collagen, type II, alpha 1a)
- plcb2 (phospholipase C, beta 2)
- col1a1a (collagen, type I, alpha 1a)
- mustn1b (musculoskeletal, embryonic nuclear protein 1b)
- mkxa (mohawk homeobox a)
- dlx4a (distal-less homeobox 4a)
- tas1r2.1 (taste receptor, type 1, member 2, tandem duplicate 1)
- hand2 (heart and neural crest derivatives expressed 2)
- col10a1a (collagen, type X, alpha 1a)
- sost (sclerostin)
- ssuh2rs1 (ssu-2 homolog, related sequence 1)
- ptch2 (patched 2)
- pkd1a (polycystic kidney disease 1a)
- acvr1l (activin A receptor, type 1 like)
- pthlha (parathyroid hormone-like hormone a)
- cog4 (component of oligomeric golgi complex 4)
- fgfr2 (fibroblast growth factor receptor 2)
- dlx3b (distal-less homeobox 3b)
- dlx2b (distal-less homeobox 2b)
- ca6 (carbonic anhydrase 6)
- ptch1 (patched 1)
- ihhb (Indian hedgehog signaling molecule b)
- barx1 (BARX homeobox 1)
- gdf5 (growth differentiation factor 5)
- dpt (dermatopontin)
- dlx4b (distal-less homeobox 4b)
- foxe1 (forkhead box E1)
- atoh8 (atonal bHLH transcription factor 8)
- pkd2l1 (polycystic kidney disease 2-like 1)
- spp1 (secreted phosphoprotein 1)
- itgb3b (integrin subunit beta 3b)
- dkk1b (dickkopf WNT signaling pathway inhibitor 1b)
- nfybb (nuclear transcription factor Y, beta b)
- mt2 (metallothionein 2)
- uxs1 (UDP-glucuronate decarboxylase 1)
- col11a2 (collagen, type XI, alpha 2)
- tas2r200.2 (taste receptor, type 2, member 200, tandem duplicate 2)
- wnt5b (wingless-type MMTV integration site family, member 5b)
- fgf4 (fibroblast growth factor 4)
- acana (aggrecan a)
- col10a1b (collagen, type X, alpha 1b)
- dlx5a (distal-less homeobox 5a)
- bmp2a (bone morphogenetic protein 2a)
- ercc2 (ERCC excision repair 2, TFIIH core complex helicase subunit)
- lhx6a (LIM homeobox 6a)
- sgms2a (sphingomyelin synthase 2a)
- clcn7 (Cl-/H+ antiporter 7)
- bmp4 (bone morphogenetic protein 4)
- itgav (integrin subunit alpha V)
- atp2b1a (ATPase plasma membrane Ca2+ transporting 1a)
- tas1r3 (taste receptor, type 1, member 3)
- frk (fyn related Src family tyrosine kinase)
- pth1r (parathyroid hormone 1 receptor)
- tas2r200.1 (taste receptor, type 2, member 200, tandem duplicate 1)

Identifier: ZFA:0000095
Synonyms: branchial arch skeleton; gill arches 1-5 skeleton
Parent terms: is a anatomical entity; is a anatomical cluster; part of splanchnocranium; part of pharyngeal arch 3-7
Child terms with annotated genes: basibranchial (8); gill raker (8); ceratobranchial bone (56); pharyngeal arch 3 skeleton (15); pharyngeal arch 7 skeleton (52); pharyngeal arch 6 skeleton (7); pharyngeal arch 4 skeleton (12); pharyngeal arch 5 skeleton (11); ceratobranchial cartilage (39); hypobranchial cartilage (7); epibranchial cartilage (3)
